GO term: clathrin complex
Species: Rattus norvegicus
Database: Gene Ontology annotations
Description: A protein complex that consists of three clathrin heavy chains and three clathrin light chains, organized into a symmetrical three-legged structure called a triskelion. In clathrin-coated vesicles clathrin is the main component of the coat and forms a polymeric mechanical scaffold on the vesicle surface.
Identifier: GO:0071439
Synonyms: clathrin triskelion
Parent terms: is a membrane protein complex; part of clathrin coat
Aspect: cellular component
Evidence codes: IBA biological aspect of ancestor; IDA direct assay; IEA electronic annotation; ISO sequence orthology

Genes annotated directly (8):
- Aak1 (AP2 associated kinase 1): part of, IDA PMID:11877461
- Baiap2l2 (BAR/IMD domain containing adaptor protein 2 like 2): part of, ISO
- Clta (clathrin, light chain A): part of, IEA; ISO
- Cltc (clathrin heavy chain): part of, IEA; IBA; ISO
- Sclt1 (sodium channel and clathrin linker 1): part of, IDA PMID:15797711
- Scn10a (sodium voltage-gated channel alpha subunit 10): part of, IDA PMID:15797711
- Vps33a (VPS33A core subunit of CORVET and HOPS complexes): part of, ISO
- Vps41 (VPS41 subunit of HOPS complex): part of, ISO
